Organism: Caenorhabditis elegans
Source: Alliance of Genome Resources curated wild-type expression

Genes expressed here (210):
- daf-7: (3-fold embryo Ce, in situ reporter) PMID:27926939; (adult Ce, in situ reporter) PMID:26218657
- mir-71: (Nematoda Life Stage, in situ reporter) PMID:18981266
- moe-3: (Nematoda Life Stage, in situ reporter) PMID:17244357
- maea-1 (E3 ubiquitin-protein transferase MAEA): (Nematoda Life Stage, in situ reporter) PMID:15338614
- hst-3.1: (Nematoda Life Stage, in situ reporter) PMID:23451335
- vps-45: (Nematoda Life Stage, in situ reporter) PMID:17235359
- vps-32.1: (Nematoda Life Stage, in situ reporter) PMID:15338614
- rig-3: (Nematoda Life Stage, in situ reporter) PMID:21745641
- snet-1 (Protein snet-1): (Nematoda Life Stage, in situ reporter) PMID:20929849
- ins-9: (Nematoda Life Stage, in situ reporter) PMID:23539137
- lipl-5: (Nematoda Life Stage, in situ reporter) PMID:31340142
- lin-25: (Nematoda Life Stage, immunohistochemistry) PMID:9806929
- ins-29 (INSulin related): (Nematoda Life Stage, in situ reporter) PMID:23539137
- nlp-12: (Nematoda Life Stage, in situ reporter) PMID:31735664; (Nematoda Life Stage, in situ reporter) PMID:18339709
- npr-4: (Nematoda Life Stage, in situ reporter) PMID:19356718
- sqv-1: (Nematoda Life Stage, immunohistochemistry) PMID:12391314
- sta-1: (Nematoda Life Stage, in situ reporter) PMID:17244357
- ins-11: (Nematoda Life Stage, in situ reporter) PMID:23539137
- num-1: (Nematoda Life Stage, in situ reporter) PMID:18493060
- Y41D4A.4: (Nematoda Life Stage, in situ reporter) PMID:15338614
- mir-52: (Nematoda Life Stage, in situ reporter) PMID:20421599
- arl-8: (Nematoda Life Stage, in situ reporter) PMID:20484575
- ubc-9: (Nematoda Life Stage, in situ reporter) PMID:24933177
- F53B1.2 (Sphingomyelin synthase-related 1): (Nematoda Life Stage, in situ reporter) PMID:15338614
- ilys-3: (Nematoda Life Stage, in situ reporter) PMID:27525822
- mtm-9: (Nematoda Life Stage, in situ reporter) PMID:14565969
- cox-6C: (adult Ce, in situ reporter) PMID:20226563; (elongating embryo Ce, in situ reporter) PMID:20226563; 1 more
- nhr-178: (Nematoda Life Stage, in situ reporter) PMID:17244357
- alr-1: (Nematoda Life Stage, in situ reporter) PMID:16055504
- pgrn-1: (Nematoda Life Stage, in situ reporter) PMID:21368173
- ins-5: (Nematoda Life Stage, in situ reporter) PMID:23539137
- snap-29: (Nematoda Life Stage, in situ reporter) PMID:21545795
- djr-1.2: (Nematoda Life Stage, in situ reporter) PMID:22523093
- snr-1: (Nematoda Life Stage, in situ reporter) PMID:15338614
- ins-38: (Nematoda Life Stage, in situ reporter) PMID:23539137
- unc-57: (Nematoda Life Stage, in situ reporter) PMID:26291158
- oga-1: (Nematoda Life Stage, in situ reporter) PMID:20576486
- rrc-1: (Nematoda Life Stage, in situ reporter) PMID:17434147
- hat-1: (Nematoda Life Stage, in situ reporter) PMID:15338614
- abtm-1: (Nematoda Life Stage, in situ reporter) PMID:21464130
- emb-9: (Nematoda Life Stage, immunohistochemistry) PMID:9166416; (Nematoda Life Stage, expression assay) PMID:32550405
- cup-4: (Nematoda Life Stage, expression assay) PMID:37368903
- vps-18: (Nematoda Life Stage, in situ reporter) PMID:18923146
- pyp-1: (Nematoda Life Stage, in situ reporter) PMID:17981157
- hex-1 (Beta-hexosaminidase A): (Nematoda Life Stage, in situ reporter) PMID:17636254
- cpx-2: (Nematoda Life Stage, in situ reporter) PMID:21215631
- C29H12.2 (Sugar phosphate transporter domain-containing protein): (Nematoda Life Stage, in situ reporter) PMID:15338614
- ins-17: (Nematoda Life Stage, in situ reporter) PMID:23539137
- unc-53 (Adapter protein unc-53;Calponin-homology (CH) domain-containing protein): (Nematoda Life Stage, immunohistochemistry) PMID:19168673
- hgrs-1: (Nematoda Life Stage, immunohistochemistry) PMID:15998324
- hsp-16.2: (Nematoda Life Stage, in situ reporter) PMID:1550963
- ben-1: (Nematoda Life Stage, in situ reporter) PMID:26291158
- gbas-1: (Nematoda Life Stage, in situ reporter) PMID:18629017
- daf-28: (Nematoda Life Stage, in situ reporter) PMID:32981418; (Nematoda Life Stage, in situ reporter) PMID:23843615; 3 more
- srh-269: (Nematoda Life Stage, in situ reporter) PMID:29293491
- epn-1: (Nematoda Life Stage, in situ reporter) PMID:23861060
- unc-11: (Nematoda Life Stage, in situ reporter) PMID:10397769; (Nematoda Life Stage, in situ reporter) PMID:26291158; 2 more
- pcs-1: (Nematoda Life Stage, in situ reporter) PMID:20221439
- endu-2: (Nematoda Life Stage, expression assay) PMID:33627668
- T10B11.6: (Nematoda Life Stage, in situ reporter) PMID:15338614; (Nematoda Life Stage, in situ reporter) PMID:21611156
- ttc-7: (Nematoda Life Stage, in situ reporter) PMID:15338614
- gsr-1: (Nematoda Life Stage, in situ reporter) PMID:27117030
- tap-1: (Nematoda Life Stage, in situ reporter) PMID:16049479
- unc-39: (Nematoda Life Stage, in situ reporter) PMID:15282156
- syd-2: (Nematoda Life Stage, in situ reporter) PMID:26291158
- ceh-88: (Nematoda Life Stage, in situ reporter) PMID:17244357
- nnt-1: (Nematoda Life Stage, in situ reporter) PMID:15338614
- crt-1: (Nematoda Life Stage, in situ reporter) PMID:11580896; (Nematoda Life Stage, in situ reporter) PMID:17651753
- sea-1: (Nematoda Life Stage, in situ reporter) PMID:17244357
- ins-28: (Nematoda Life Stage, in situ reporter) PMID:23539137
- catp-6: (Nematoda Life Stage, in situ reporter) PMID:24130856
- ins-15: (Nematoda Life Stage, in situ reporter) PMID:23539137
- W02B3.4: (Nematoda Life Stage, in situ reporter) PMID:15338614
- ttx-7: (Nematoda Life Stage, in situ reporter) PMID:17158747
- mir-51: (Nematoda Life Stage, in situ reporter) PMID:18981266
- mtm-6: (Nematoda Life Stage, in situ reporter) PMID:14565969
- hlh-29: (Nematoda Life Stage, in situ reporter) PMID:17258327
- ten-1: (Nematoda Life Stage, in situ reporter) PMID:15936327
- R53.5: (Nematoda Life Stage, in situ reporter) PMID:15338614
- ins-31 (INSulin related): (Nematoda Life Stage, in situ reporter) PMID:27732864
- crb-3: (larva Ce, in situ reporter) PMID:25661870
- wrk-1: (Nematoda Life Stage, in situ reporter) PMID:17027485; (Nematoda Life Stage, in situ reporter) PMID:19341471
- daf-2: (adult Ce, expression assay) PMID:32096469; (L1 larva Ce, expression assay) PMID:32096469; 1 more
- abi-1: (Nematoda Life Stage, immunohistochemistry) PMID:19168673
- sel-9: (Nematoda Life Stage, in situ reporter) PMID:15338614
- mtm-1 (Phosphatidylinositol-3,5-bisphosphate 3-phosphatase mtm-1): (Nematoda Life Stage, in situ reporter) PMID:19816564; (Nematoda Life Stage, in situ reporter) PMID:21490059
- amph-1: (Nematoda Life Stage, in situ reporter) PMID:19915558
- cri-2: (Nematoda Life Stage, in situ reporter) PMID:30992386
- osm-11: (Nematoda Life Stage, immunohistochemistry) PMID:21549604
- wwp-1 (E3 ubiquitin-protein ligase wwp-1): (Nematoda Life Stage, in situ reporter) PMID:16049479
- Y6B3B.1: (Nematoda Life Stage, in situ reporter) PMID:11997343
- mrpl-38: (Nematoda Life Stage, in situ reporter) PMID:15338614
- gana-1: (Nematoda Life Stage, in situ reporter) PMID:15676072
- hlh-8: (Nematoda Life Stage, immunohistochemistry) PMID:9716413; (Nematoda Life Stage, in situ reporter) PMID:9716413
- ins-6 (putative insulin-like peptide beta-type 5): (Nematoda Life Stage, in situ reporter) PMID:25128585
- rabx-5: (Nematoda Life Stage, in situ reporter) PMID:32966783
- galt-1: (Nematoda Life Stage, in situ reporter) PMID:19858195
- rme-1: (Nematoda Life Stage, immunohistochemistry) PMID:11389442
- hmt-1: (Nematoda Life Stage, in situ reporter) PMID:31053883; (Nematoda Life Stage, in situ reporter) PMID:20221439
- let-7: (Nematoda Life Stage, in situ reporter) PMID:18981266
- coq-8: (Nematoda Life Stage, in situ reporter) PMID:16412698
- F54F2.9: (Nematoda Life Stage, in situ reporter) PMID:17244357
- nhr-133: (Nematoda Life Stage, in situ reporter) PMID:17244357
- F26C11.3: (Nematoda Life Stage, in situ reporter) PMID:19875417
- eat-20: (Nematoda Life Stage, in situ reporter) PMID:10655217; (Nematoda Life Stage, immunohistochemistry) PMID:10655217
- ari-1.1: (Nematoda Life Stage, in situ reporter) PMID:16457801
- T06G6.5: (Nematoda Life Stage, in situ reporter) PMID:17244357
- chc-1 (putative clathrin heavy chain 1): (Nematoda Life Stage, in situ reporter) PMID:11175756
- hsp-16.1: (Nematoda Life Stage, in situ reporter) PMID:1550963
- unc-108: (Nematoda Life Stage, in situ reporter) PMID:18256195; (Nematoda Life Stage, in situ reporter) PMID:26291158
- tbb-1: (Nematoda Life Stage, in situ reporter) PMID:26291158
- hut-1: (Nematoda Life Stage, in situ reporter) PMID:19270184
- exoc-7: (Nematoda Life Stage, in situ reporter) PMID:22389680
- rpl-34: (Nematoda Life Stage, in situ reporter) PMID:15338614
- mca-3: (Nematoda Life Stage, in situ reporter) PMID:17343680
- rpm-1: (Nematoda Life Stage, in situ reporter) PMID:10839354
- F49C12.11: (adult Ce, in situ reporter) PMID:20226563
- aak-2 (5'-AMP-activated protein kinase catalytic subunit alpha-2): (Nematoda Life Stage, in situ reporter) PMID:19052547
- duxl-1: (Nematoda Life Stage, in situ reporter) PMID:17244357
- snx-3: (Nematoda Life Stage, in situ reporter) PMID:21725319
- ins-3: (Nematoda Life Stage, in situ reporter) PMID:23539137
- ceh-49: (Nematoda Life Stage, in situ reporter) PMID:17244357
- lect-2: (Nematoda Life Stage, expression assay) PMID:27705746
- pals-26: (Nematoda Life Stage, in situ reporter) PMID:15338614
- php-3: (Nematoda Life Stage, in situ reporter) PMID:17244357
- F33H2.3: (Nematoda Life Stage, in situ reporter) PMID:15338614
- dmd-9: (Nematoda Life Stage, in situ reporter) PMID:17244357
- mir-53: (Nematoda Life Stage, in situ reporter) PMID:20421599; (Nematoda Life Stage, in situ reporter) PMID:18981266
- eat-6: (Nematoda Life Stage, in situ reporter) PMID:18599311
- F10G2.1: (Nematoda Life Stage, in situ reporter) PMID:15693946
- gly-18 (GLYcosylation related): (Nematoda Life Stage, in situ reporter) PMID:11744632
- mps-2: (adult Ce, in situ reporter) PMID:33259792
- dyn-1: (Nematoda Life Stage, immunohistochemistry) PMID:9802908
- pezo-1: (Nematoda Life Stage, in situ reporter) PMID:34854875
- add-1: (Nematoda Life Stage, in situ reporter) PMID:22307086
- C33A11.2: (Nematoda Life Stage, in situ reporter) PMID:24098140
- nhr-22: (Nematoda Life Stage, in situ reporter) PMID:18629017
- rme-6: (Nematoda Life Stage, in situ reporter) PMID:15895077
- dig-1: (Nematoda Life Stage, in situ reporter) PMID:16887823
- scm-1: (Nematoda Life Stage, in situ reporter) PMID:16698939
- ins-4: (Nematoda Life Stage, in situ reporter) PMID:23539137
- srj-4: (Nematoda Life Stage, in situ reporter) PMID:29293491
- rsd-3: (Nematoda Life Stage, in situ reporter) PMID:27306325; (Nematoda Life Stage, in situ reporter) PMID:14738731
- lin-4: (Nematoda Life Stage, in situ reporter) PMID:18981266
- hsp-3: (Nematoda Life Stage, in situ reporter) PMID:15338614
- ins-8: (Nematoda Life Stage, in situ reporter) PMID:23539137
- sym-4: (Nematoda Life Stage, in situ reporter) PMID:15338614
- ilys-6: (Nematoda Life Stage, in situ reporter) PMID:27525822
- atx-3 (Ataxin-3 homolog): (Nematoda Life Stage, in situ reporter) PMID:17234717
- pdi-6: (Nematoda Life Stage, in situ reporter) PMID:15338614
- ceh-13: (Nematoda Life Stage, in situ reporter) PMID:18981268
- let-92: (Nematoda Life Stage, in situ reporter) PMID:15338614
- ins-36: (Nematoda Life Stage, in situ reporter) PMID:23539137
- dis-3: (Nematoda Life Stage, in situ reporter) PMID:15338614
- agef-1 (SEC7 domain-containing protein): (Nematoda Life Stage, in situ reporter) PMID:22446376
- exl-1: (Nematoda Life Stage, in situ reporter) PMID:16737711
- timp-1: (Nematoda Life Stage, in situ reporter) PMID:30992386
- F59B2.12 (uncharacterized protein): (Nematoda Life Stage, RNA in situ) PMID:7581456
- ins-18: (Nematoda Life Stage, in situ reporter) PMID:23539137
- drr-2 (RRM domain-containing protein): (Nematoda Life Stage, in situ reporter) PMID:20456299
- spon-1: (Nematoda Life Stage, in situ reporter) PMID:18614580; (Nematoda Life Stage, immunohistochemistry) PMID:18614580
- rme-8: (Nematoda Life Stage, immunohistochemistry) PMID:11451999
- let-607 (CREB-H transcription factor homolog let-607): (Nematoda Life Stage, in situ reporter) PMID:17244357
- vps-35: (Nematoda Life Stage, in situ reporter) PMID:16571624
- rab-10: (Nematoda Life Stage, in situ reporter) PMID:16394106
- cfim-2: (Nematoda Life Stage, in situ reporter) PMID:15338614
- sec-10: (Nematoda Life Stage, in situ reporter) PMID:25301900
- nas-28: (Nematoda Life Stage, in situ reporter) PMID:20109220
- rab-6.2: (Nematoda Life Stage, in situ reporter) PMID:22213799
- flp-18: (Nematoda Life Stage, in situ reporter) PMID:35239681
- hsp-16.41: (Nematoda Life Stage, in situ reporter) PMID:1550963
- nlp-40: (Nematoda Life Stage, in situ reporter) PMID:23583549
- Y116A8C.3: (Nematoda Life Stage, in situ reporter) PMID:15338614
- unc-62 (Homeobox protein unc-62): (Nematoda Life Stage, in situ reporter) PMID:19643105
- mig-6: (Nematoda Life Stage, RNA in situ) PMID:19297413; (Nematoda Life Stage, in situ reporter) PMID:20805556; 2 more
- rpl-12: (Nematoda Life Stage, in situ reporter) PMID:15338614
- swm-1: (Nematoda Life Stage, expression assay) PMID:30470702
- mrpl-28 (Large ribosomal subunit protein bL28m): (adult Ce, in situ reporter) PMID:20226563; (larva Ce, in situ reporter) PMID:20226563
- ins-34: (Nematoda Life Stage, in situ reporter) PMID:23539137
- madd-4: (Nematoda Life Stage, in situ reporter) PMID:36918518
- lmp-1: (Nematoda Life Stage, in situ reporter) PMID:15070744
- elpc-2: (Nematoda Life Stage, in situ reporter) PMID:31213517
- cup-5: (Nematoda Life Stage, in situ reporter) PMID:11326278
- hmg-4: (Nematoda Life Stage, in situ reporter) PMID:17244357
- ins-1: (Nematoda Life Stage, in situ reporter) PMID:23539137
- rgl-1: (Nematoda Life Stage, in situ reporter) PMID:15338614
- inx-3: (Nematoda Life Stage, immunohistochemistry) PMID:12679112
- snx-1 (PX domain-containing protein): (Nematoda Life Stage, in situ reporter) PMID:15338614; (Nematoda Life Stage, in situ reporter) PMID:20133524; 1 more
- aqp-8: (Nematoda Life Stage, in situ reporter) PMID:23334498
- hsp-16.48: (Nematoda Life Stage, in situ reporter) PMID:1550963
- dhhc-4: (Nematoda Life Stage, in situ reporter) PMID:15338614
- vps-52: (Nematoda Life Stage, in situ reporter) PMID:21613545; (Nematoda Life Stage, in situ reporter) PMID:15338614
- ceh-5: (Nematoda Life Stage, in situ reporter) PMID:32601060
- lin-39: (Nematoda Life Stage, in situ reporter) PMID:18981268
- snb-1: (Nematoda Life Stage, in situ reporter) PMID:26291158
- ehs-1: (Nematoda Life Stage, in situ reporter) PMID:26291158
- ins-10: (Nematoda Life Stage, in situ reporter) PMID:23539137
- unc-122 (Olfactomedin-like domain-containing protein): (Nematoda Life Stage, in situ reporter) PMID:15338614; (Nematoda Life Stage, in situ reporter) PMID:14999070
- mai-1: (Nematoda Life Stage, in situ reporter) PMID:28829773
- ZC506.1: (Nematoda Life Stage, in situ reporter) PMID:35192599
- ins-26: (Nematoda Life Stage, in situ reporter) PMID:23539137
- ins-7: (Nematoda Life Stage, in situ reporter) PMID:23539137
- sms-1: (Nematoda Life Stage, in situ reporter) PMID:27711049
- lury-1: (Nematoda Life Stage, in situ reporter) PMID:28847365
- vps-33.1: (Nematoda Life Stage, in situ reporter) PMID:27558849
- gop-1: (Nematoda Life Stage, in situ reporter) PMID:28424218
- ddo-3: (Nematoda Life Stage, in situ reporter) PMID:30387556; (L2 larva Ce, in situ reporter) PMID:30387556; 1 more
- cyk-3: (Nematoda Life Stage, immunohistochemistry) PMID:11683918
- unc-64: (Nematoda Life Stage, in situ reporter) PMID:26291158
- let-2: (Nematoda Life Stage, immunohistochemistry) PMID:9166416

Further genes annotated to more specific terms (4):
fozi-1, let-381, lin-12, pnc-1

Structure: coelomocyte
A free-floating spherical cell lying in the pseudocoelomic cavity of larvae and adult C. elegans which can endocytose many compounds, possibly for immune surveillance.  There are six coelomocytes in adult hermaphrodites, and they display prominent cytoplasmic inclusions and vacuoles.
Identifier: WBbt:0005751
Parent terms: is a Cell; part of coelomic system
Child terms with annotated genes: ccPL (1); ccAL (1); ccDR (4); ccDL (4)
